Organism: Caenorhabditis elegans
Source: WormEnrichr library RNAi Phenotypes WormBase 2018
Set type: genes associated with a phenotype

Genes (186):
aak-2, abtm-1, acdh-1, acs-17, adh-1, akt-1, aldo-1, aqp-1, arl-3, asah-1, asp-18, asp-3, atg-16.2, ath-1, atp-1, atp-3, bec-1, bir-2, C08A9.3, C42D8.9, C47E8.4, C54G4.7, cbp-1, cchl-1, cct-6,
cep-1, chc-1, cku-70, cld-1, clk-1, coq-1, coq-2, coq-3, coq-4, coq-5, coq-6, coq-8, cox-4, cox-5B, cox-7C, cpr-1, ctl-1, ctl-2, ctl-3, cyp-13A4, cyp-13A5, cyp-34A9, cyp-35B1, cyp-35B2, cyp-35B3,
daf-16, daf-2, dao-3, dbd-11, dhhc-1, dhhc-11, dhhc-13, dhhc-14, dhhc-2, dhhc-4, dhhc-8, dod-17, dod-18, dod-19, dod-20, dod-21, dod-22, dod-23, dod-24, dod-3, dod-6, eif-1, eif-3.B, elt-3, F13G3.7,
F55G11.2, F56G4.7, F57B9.3, fasn-1, fat-6, fat-7, fkb-3, frh-1, ftn-1, gcy-18, gcy-6, ges-1, glp-1, gpd-1, gpd-2, gpd-3, gpd-4, hsp-1, hsp-110, hsp-12.6, hsp-16.1, hsp-16.11, hsp-16.2, hsp-16.21, hsp-16.41,
hsp-16.48, hsp-16.49, hsp-70, hsp-90, icl-1, ifg-1, inf-1, ins-18, ins-30, ins-7, ipgm-1, irg-8, K10D11.2, lbp-3, lbp-5, lbp-7, lbp-8, let-363, let-711, lgg-1, lys-7, lys-8, mai-1, mdl-1, mdt-15,
mev-1, mfsd-13.1, mrpl-47, mtl-1, mtl-2, nac-2, nac-3, ndub-7, nhx-2, nuc-1, old-1, old-2, parp-1, pept-1, pes-2.1, pes-2.2, pigb-1, ppt-1, pugs-2, R12B2.13, R12B2.6, rps-3, sca-1, scl-1, sdhb-1,
sdhd-1, sgk-1, sip-1, slc-25A32, sod-1, sod-2, sod-3, sod-5, sodh-2, spe-10, spp-1, spp-12, sqv-6, stdh-1, stdh-2, stdh-3, T02H6.11, T07C4.3, T08G5.1, T20G5.8, tag-307, thn-1, thn-2, thn-3, tps-1,
tps-2, ugt-1, unc-70, unc-78, vha-6, vit-1, vit-2, vit-3, vit-4, vit-5, Y71F9AL.1

Gene set: life span variant WBPhenotype:0000039
